Organism: Homo sapiens
Source: miEAA, miRTarBase mature

microRNAs (7):
- hsa-miR-8485
- hsa-miR-4420
- hsa-miR-181b-3p
- hsa-miR-499b-3p
- hsa-miR-499a-3p
- hsa-miR-181b-2-3p
- hsa-miR-19b-1-5p

microRNA set: DNAH8
